microRNA set: positive regulation of bone resorption (GO:0045780)
Species: Mus musculus
Database: miEAA, GO Annotations indirect mature

microRNAs (63):
mmu-let-7b-5p, mmu-miR-1199-5p, mmu-miR-122-5p, mmu-miR-124-3p, mmu-miR-124-5p, mmu-miR-129-5p, mmu-miR-136-5p, mmu-miR-148a-3p, mmu-miR-148b-3p, mmu-miR-152-3p, mmu-miR-15a-5p, mmu-miR-15b-5p, mmu-miR-16-5p, mmu-miR-17-5p, mmu-miR-181a-5p, mmu-miR-181b-5p, mmu-miR-181c-5p, mmu-miR-181d-5p, mmu-miR-183-5p, mmu-miR-1894-5p, mmu-miR-1907, mmu-miR-1930-5p, mmu-miR-1941-3p, mmu-miR-195a-5p, mmu-miR-1960,
mmu-miR-19a-3p, mmu-miR-27a-3p, mmu-miR-297b-3p, mmu-miR-3065-5p, mmu-miR-3074-5p, mmu-miR-3086-3p, mmu-miR-3088-3p, mmu-miR-3093-5p, mmu-miR-30a-5p, mmu-miR-30c-5p, mmu-miR-30e-5p, mmu-miR-3102-3p, mmu-miR-322-5p, mmu-miR-329-3p, mmu-miR-340-5p, mmu-miR-3473c, mmu-miR-362-3p, mmu-miR-362-5p, mmu-miR-377-3p, mmu-miR-433-3p, mmu-miR-466a-3p, mmu-miR-466d-3p, mmu-miR-466e-3p, mmu-miR-466f-3p, mmu-miR-466g,
mmu-miR-466i-3p, mmu-miR-466m-3p, mmu-miR-466n-3p, mmu-miR-466o-3p, mmu-miR-467g, mmu-miR-497a-5p, mmu-miR-5101, mmu-miR-669f-3p, mmu-miR-669m-3p, mmu-miR-677-5p, mmu-miR-705, mmu-miR-741-3p, mmu-miR-7b-5p
